Organism: Caenorhabditis elegans
Source: WormEnrichr library GO Molecular Function GeneRIF Predicted zscore
Set type: genes predicted for the term from their co-expression with genes already linked to it

Genes (200):
B0462.5, shpk-1, fbxa-189, C35B1.4, math-46, nhr-76, B0454.5, eri-3, ule-1, Y102A5C.36, C34F11.8, F54D10.7, R02D5.10, W04B5.1, zhp-4, Y48G1A.7, mage-1, Y37D8A.19, cnc-7, hda-10, B0403.3, H12I13.6, spp-1, F17E9.2, rad-54.B,
C08E8.10, chil-7, mtq-2, Y71H2AM.12, ZK930.2, Y52B11A.8, C13A10.1, drd-50, rnf-113, F43G6.10, skr-4, nadk-1, hizr-1, enu-3.2, F15E6.4, F14D2.5, srbc-79, clec-146, enu-3.5, btb-7, R02D3.8, T26H5.4, F10E9.12, cnc-2, hmg-12,
ZK632.12, B0391.10, srp-2, Y49F6C.8, F55B11.4, M151.7, nlp-28, ins-29, such-1, Y69H2.3, abhd-5.2, dhps-1, T04G9.7, Y54G2A.7, dct-7, F37C4.5, clec-147, F09E10.1, C17G1.2, R12E2.13, F35H10.5, Y65B4BL.3, T28D9.16, ZC373.2, C14A6.10,
B0513.4, thn-2, htp-1, pvf-1, K08B4.5, W02D9.6, arx-5, F13D12.3, R02D5.7, W08A12.2, egg-4, Y39B6A.5, Y49F6B.9, spex-3, K08E7.10, M02B7.2, F18G5.5, C37A5.3, inx-22, Y38F2AL.6, W02D9.7, F15E6.3, Y71F9B.2, F29A7.6, clec-145,
C48D1.5, dhs-11, F22H10.2, cin-4, F10E7.2, F56D6.9, M199.9, K06B9.6, mlc-7, col-171, Y38C1AA.6, C25G4.2, F56D6.8, fbxa-15, C44B7.5, thn-1, sid-2, kel-20, F59H6.3, K11D2.1, F40H6.6, T12D8.5, srw-106, scl-2, ZK813.1,
cec-7, fbxc-45, Y57G7A.1, dod-3, zip-10, snpc-3.3, ilys-3, Y110A2AL.9, C16C4.18, arrd-11, F22E5.17, Y54G2A.49, gtf-2H4, R11H6.4, Y47H10A.6, Y25C1A.14, F11E6.11, F54F7.2, dct-8, Y41G9A.10, Y65B4A.9, perm-4, C33H5.13, egc-1, cnc-4,
H12D21.11, cyn-9, nlp-27, abf-2, ZK813.3, C42D8.9, T22B7.7, str-196, ilys-2, F14H12.7, agt-1, alkb-7, F22F1.2, rps-25, Y105E8B.6, H03G16.3, dhs-26, F59A7.12, shc-1, fat-5, nceh-1, C54C8.12, F37C12.21, Y66D12A.10, hil-1,
T20F7.5, Y18D10A.23, hex-1, Y95B8A.6, nspg-8, Y110A2AL.3, K11H12.1, C06A5.8, W06G6.9, nlp-39, mxl-2, sra-14, ulp-3, H25P19.1, F56A11.5, W03C9.5, ztf-28, Y66D12A.6, C36A4.11, T12D8.10, Y45G5AM.9, ttr-5, C18D11.6, srw-49, Y111B2A.21

Set: zinc ion binding (GO:0008270)
